Organism: Homo sapiens
Source: Human Phenotype Ontology gene annotations

Genes with this phenotype in their diseases (30):
- MICU1 (mitochondrial calcium uptake 1): proximal myopathy with extrapyramidal signs (OMIM:615673, 10/15); Proximal myopathy with extrapyramidal signs (ORPHA:401768, frequent)
- SLC35A1 (solute carrier family 35 member A1): SLC35A1-congenital disorder of glycosylation (OMIM:603585)
- IREB2 (iron responsive element binding protein 2): neurodegeneration, early-onset, with choreoathetoid movements and microcytic anemia (OMIM:618451)
- PRRT2 (proline rich transmembrane protein 2): episodic kinesigenic dyskinesia 1 (OMIM:128200)
- JAM2 (junctional adhesion molecule 2): basal ganglia calcification, idiopathic, 8, autosomal recessive (OMIM:618824, 2/7)
- PNPT1 (polyribonucleotide nucleotidyltransferase 1): Combined oxidative phosphorylation defect type 13 (ORPHA:319514, occasional)
- PDE10A (phosphodiesterase 10A): Infantile-onset generalized dyskinesia with orofacial involvement (ORPHA:494526, very frequent); infantile-onset generalized dyskinesia with orofacial involvement (OMIM:616921)
- EXOSC5 (exosome component 5): cerebellar ataxia, brain abnormalities, and cardiac conduction defects (OMIM:619576, 1/2)
- WARS2 (tryptophanyl tRNA synthetase 2, mitochondrial): Infantile dystonia-parkinsonism (ORPHA:238455, frequent)
- CHMP2B (charged multivesicular body protein 2B): frontotemporal dementia and/or amyotrophic lateral sclerosis 7 (OMIM:600795)
- SLC6A3 (solute carrier family 6 member 3): Infantile dystonia-parkinsonism (ORPHA:238455, frequent)
- FGF14 (fibroblast growth factor 14): spinocerebellar ataxia 27A (OMIM:193003, 8/14)
- ADCY5 (adenylate cyclase 5): Familial dyskinesia and facial myokymia (ORPHA:324588, very frequent)
- AARS1 (alanyl-tRNA synthetase 1): developmental and epileptic encephalopathy, 29 (OMIM:616339, 3/3)
- PLP1 (proteolipid protein 1): Pelizaeus-Merzbacher disease, classic form (ORPHA:280219, occasional)
- FTL (ferritin light chain): Neuroferritinopathy (ORPHA:157846, frequent)
- PANK2 (pantothenate kinase 2): pantothenate kinase-associated neurodegeneration (OMIM:234200)
- LRPPRC (leucine rich pentatricopeptide repeat containing): Congenital lactic acidosis, Saguenay-Lac-Saint-Jean type (ORPHA:70472, occasional)
- CACNA2D1 (calcium voltage-gated channel auxiliary subunit alpha2delta 1): developmental and epileptic encephalopathy 110 (OMIM:620149, 2/2)
- SLC18A2 (solute carrier family 18 member A2): Brain dopamine-serotonin vesicular transport disease (ORPHA:352649, very frequent)
- VPS13A (vacuolar protein sorting 13 homolog A): VPS13A-related neurodegenerative disease (OMIM:200150, 2/2)
- GNAO1 (G protein subunit alpha o1): neurodevelopmental disorder with involuntary movements (OMIM:617493)
- PRKRA (protein activator of interferon induced protein kinase EIF2AK2): Dystonia 16 (ORPHA:210571, frequent)
- ATXN7 (ataxin 7): Spinocerebellar ataxia type 7 (ORPHA:94147, frequent); spinocerebellar ataxia 7 (OMIM:164500)
- PI4K2A (phosphatidylinositol 4-kinase type 2 alpha): neurodevelopmental disorder with hyperkinetic movements, seizures, and structural brain abnormalities (OMIM:620732, 4/4)
- COQ2 (coenzyme Q2, polyprenyltransferase): Multiple system atrophy, cerebellar type (ORPHA:227510, frequent); Multiple system atrophy, parkinsonian type (ORPHA:98933, frequent)
- RNU2-2 (RNA, U2 small nuclear 2): developmental and epileptic encephalopathy 119 (OMIM:621304, 1/3)
- CYP27A1 (cytochrome P450 family 27 subfamily A member 1): Cerebrotendinous xanthomatosis (ORPHA:909, frequent)
- MRE11 (MRE11 double strand break repair nuclease): Ataxia-telangiectasia-like disorder (ORPHA:251347, frequent)
- GBA2 (glucosylceramidase beta 2): hereditary spastic paraplegia 46 (OMIM:614409, 1/5)

Phenotype: Orofacial dyskinesia
Identifier: HP:0002310
Synonyms: Orofacial dyskinesias
Parent terms: is a Dyskinesia
